Organism: Homo sapiens
Source: GenCC gene-disease validity submissions

Genes (1):
- USH2A (usherin): strong (autosomal recessive, Labcorp Genetics (formerly Invitae)) PMID:12525556 PMID:20301590; strong (autosomal recessive, PanelApp Australia) PMID:12427073 PMID:17296898

Disease: retinitis pigmentosa 39
Identifier: MONDO:0013436
